Relations of Homo sapiens KCND3 in curated interaction databases, through Pathway Commons

KCND3 interacts with AUP1 (BioGRID) [PMID 17725712]; CDK1 (BioGRID) [PMID 17725712]; CNBP (BioGRID) [PMID 17725712]; CUX1 (BioGRID) [PMID 17725712]; DDB1 (BioGRID) [PMID 17725712]; DPP10 (BioGRID) [PMID 22387313]; EMD (BioGRID) [PMID 17725712]; EWSR1 (BioGRID) [PMID 17725712]; G3BP1 (BioGRID) [PMID 17725712]; H2AC14 (IntAct/BioGRID) [PMID 30021884]; HNRNPF (BioGRID) [PMID 17725712]; HNRNPL (BioGRID) [PMID 28611215]; HSP90AA1 (BioGRID) [PMID 29259226]; HSPA4 (BioGRID) [PMID 29259226]; HSPA5 (BioGRID) [PMID 17725712]; HSPA8 (BioGRID) [PMID 17725712]; IFITM3 (BioGRID) [PMID 19901966]; KCNA5 (BioGRID) [PMID 32709127]; KCNH2 (BioGRID) [PMID 29259226]; KCNIP1 (IntAct/BioGRID) [PMID 17187064]; KCNIP2 (BioGRID/HPRD) [PMID 12928444]; LBR (BioGRID) [PMID 17725712]; NAP1L1 (BioGRID) [PMID 17725712]; NDUFS2 (BioGRID) [PMID 17725712]; NONO (BioGRID) [PMID 17725712].
KCND3 interacts with PYCR2 (BioGRID) [PMID 17725712]; RAPGEF5 (BioGRID) [PMID 17725712]; RCN2 (BioGRID) [PMID 17725712]; RUVBL1 (BioGRID) [PMID 17725712]; SCN1B (BioGRID) [PMID 30160358]; SEMA3A (BioGRID) [PMID 24963029]; SRC (BioGRID) [PMID 18620005]; TLR3 (BioGRID) [PMID 30758987]; TUBA1B (BioGRID) [PMID 17725712]; TUBB2A (BioGRID) [PMID 17725712]; UQCRC2 (BioGRID) [PMID 17725712]; VPS4A (BioGRID) [PMID 17725712]; XRCC5 (BioGRID) [PMID 17725712]; XRCC6 (BioGRID) [PMID 17725712].
KCND3 is in a complex with KCNIP1 (IntAct) [PMID 14681455, 17057713, 21349352, 23280838]; KCNIP4 (CORUM) [PMID 26039167].